# Rxra

Organism: Mus musculus (genes given as human orthologs)
Source: Harmonizome dataset JASPAR Predicted Mouse Transcription Factor Targets 2025
Set type: transcription factor
Association: target gene-transcription factor associations predicted using known transcription factor binding site motifs
Measurement: association by computational motif search

retinoid X receptor, alpha. Retinoid X receptors (RXRs) and retinoic acid receptors (RARs) are nuclear receptors that mediate the biological effects of retinoids by their involvement in retinoic acid-mediated gene activation. These receptors function as transcription factors by binding as homodimers or heterodimers to specific sequences in the promoters of target genes. The protein encoded by this gene is a member of the steroid and thyroid hormone receptor superfamily of transcriptional regulators. Alternative splicing of this gene results in multiple transcript variants. [provided by RefSeq, May 2014] (NCBI Entrez Gene Database, 6256)

Genes (2500):
PRAMEF7, SPIN2B, DEFA6, VN1R5, KLK1, SYCP3, KRTAP4-5, PRL, FBXW12, ALYREF, CLDN34, MSANTD5, ZNF34, H2AL3, OR5P2, SPOP, SSX4B, OR8K3, OR2AG2, RDH16, MAGEA10, IFNA7, LOC107987479, SULT2A1, OR4C15,
OR5B3, OR5AN1, CYP3A5, LY6S, EIF1AY, RNF26, OAS1, KRTAP10-11, MAGEB6, FAM9B, CES2, OR8G5, CSTA, KRTAP4-3, POTEA, RNASE3, PRSS2, SERPINB9, SERPINA3, OBP2B, PNKD, SERPINB6, ZNF429, ERVFRD-1, GZMB,
SERPINA1, GBP6, OR5H15, CLEC2D, OR10AD1, SIRPB1, OR2Y1, MRGPRX1, S100A9, TAS2R14, NELFE, SKIC2, OR7E24, ACP4, KLK15, HSD3B1, PAM16, ACOT1, UQCR10, BCL11B, FPR2, SRP54, OR1N1, SLC22A9, PCDHB5,
OR4X2, NLRP1, LILRB5, OR14A2, TCL1B, H4C15, OR5AC2, CLCA4, SGPP2, NLRP4, CCDC120, SCD, ZMAT5, KRTAP3-3, CWC22, NDUFAB1, LEPROT, ZNF724, FBXW5, CDHR5, TTLL8, LRFN3, NANOS3, CTAG1B, ADARB1,
SLC6A20, KCTD11, FAM81B, GSTM1, BUB1B-PAK6, UBE2Z, CELA3A, SPINK4, ACAD10, SLC17A2, OR10A3, KLRC1, TAGAP, OR5M9, OR5K3, ATAT1, GSDMC, ATP6V1A, SHBG, SMYD5, TFF1, DPEP3, AAMP, CLSPN, SERPINB1,
NIPSNAP3A, TRIM6-TRIM34, POLRMT, SGK3, OR4A16, SOAT2, KRTAP4-1, OR8H3, KCNJ1, TMEM259, UNC93A, DNMT3B, MX1, BTBD2, PPP1R2B, PIP4K2C, NLRP9, SLC38A1, PRDX5, SENP2, TAF9, COX6A2, KLK10, CYP4F8, SEPTIN12,
CCL27, NISCH, LMBR1, FGD1, DCAF12L2, FCGR2C, HRNR, OR51Q1, MEA1, MS4A6A, IRAG1, SBK2, CUL4B, TRIM5, APOL3, DMTF1, GALP, OR5D18, SLC25A34, CYP2A7, MYL2, OR10H2, OR14C36, NDUFA10, ENTHD1,
AKR1B10, CD200R1, OR5AL1, MMP1, SPNS1, GKN1, VN1R4, KLRB1, C4A, OR2A14, OR8D1, ANKFN1, NAA50, LTF, STX6, TNIP1, MUC13, TINAGL1, SMCO2, TRH, SAXO1, FABP3, MLST8, CHRM5, PLIN4,
EPS8L3, CAPRIN1, NELL1, CSTB, NAT8, PADI6, AK1, C2CD4C, OR4C12, BCL7B, PDE4C, CBR1, GFY, TRAPPC12, KY, TPM3, GLRX, SDHB, FZR1, GNAI1, STRIP2, COL2A1, CS, IL22, H2AB2,
CERS1, PLEKHS1, ZNF780A, ATP5MC3, TPGS1, IARS1, TMEM92, OR4C6, TLE5, CCR8, OR2T5, CAMTA2, SLC6A11, C1RL, GABPA, SMIM44, SPOCK2, NDUFA2, PKN1, ERMARD, DYNLT2, GABBR2, EPHA2, CALCOCO2, GSTP1,
CCNI, SAXO5, PXMP4, H2BC13, C1R, CCNDBP1, OR6B3, BCL2A1, DOK7, NRAS, AURKAIP1, LCE5A, SLFN12L, CIMIP2C, TBC1D10B, PDCD1, TXN2, ZBTB43, LTBP3, PSMG3, TANK, CDIPT, TMPRSS9, SPCS3, TRIM56,
DOC2A, CDC5L, NR0B1, CACNA2D4, ZNF420, PLP1, GABRR2, AMBP, OR2W3, ADAT3, SHROOM1, RHOD, AADACL4, SLC16A8, ASPHD2, NUDT2, ADGRF3, TAF7L, LOC112694756, TGM1, CDH17, FCGR1A, MBOAT7, MIDN, RPS7,
XDH, PEX39, DNMT3L, PPP1R9B, TOPAZ1, CXXC1, TARS2, DDAH2, CDADC1, NME1, REG1B, CAPN8, PTPN6, SLC6A1, OR4K15, THOC7, ARHGEF11, CES1, TRIM43B, OR5M1, AREG, FER1L5, SEMA4F, CIDEB, HECTD2,
FMO4, SUPT20HL2, RETNLB, PCYT2, PLIN5, VWA3B, SEC31B, NCR1, MLXIPL, ZMIZ2, USP7, VMAC, ASPDH, POU5F1, ABHD2, SAXO2, EFL1, SPATA45, PES1, CD163, FAM107A, CCR1, MED12, FAM236B, ACTMAP,
SLC40A1, SPAM1, TLCD5, FOXD1, ZP3, ALDH1A1, LNX1, HBQ1, ALDH6A1, UBE2Q1, AKAP9, TMEM82, DDX18, DCST2, MSMB, PXDN, RP1L1, DYNLT3, DYSF, TLE2, DECR1, RNASEH1, NUDT16, NEK2, GNAI2,
DDC, ECM1, OR10AG1, PPP3CA, NUDT11, DPEP2, TRAF4, AMZ2, ISCA2, MTARC1, DYTN, PCSK7, SLCO1A2, PALM3, LACTBL1, STC1, EMX1, ITM2C, IL2RA, SMG6, HMG20B, CIZ1, STRA8, ZFPM1, MFGE8,
XRCC3, SLC5A9, CCDC178, SPINK1, UROC1, GABRD, UGT1A3, ATP1A4, ZNF691, DDX25, PUS3, NFS1, ROMO1, ATP5MJ, ATP5F1E, RIMOC1, CALU, SBSN, SPEF2, FAM151B, NAGK, SEMA4G, SSR2, SPAAR, ZNF791,
RFFL, CFAP276, LYL1, CD209, GSTK1, PRSS56, DDX59-AS1, FAM3B, MCRIP2, GLYAT, HAL, G6PC1, RAB11FIP1, MCOLN2, AHNAK, FXYD1, PLPPR3, NGRN, CEP135, ABCB11, OSGIN1, GPR83, GMNN, IL17F, ENO1,
CIMIP1, MANSC4, SLC13A3, LAMTOR5, DNAJC13, SPINT4, ABHD8, CMC2, CENPN, OR10A2, ECI2, SH3PXD2A, SLC12A5, FERMT1, SCO2, INTS10, LSM8, TCP1, SH3BP1, MYOZ3, PRXL2B, DFFA, EMB, CCL8, TRAPPC8,
PFKFB4, AARD, SLC17A9, MYL11, TLR5, FAM178B, CHCHD2, OR52A5, CD300C, TROAP, BOLA1, H2AC21, COMTD1, UROD, GPRIN2, PLSCR1, DIDO1, BBS4, PFKFB1, SPACA3, SLC4A4, OR56B4, ZNF845, PROSER3, PHKA1,
CREB3L3, KANSL3, SPAG1, USP48, MCM7, PRSS27, FBXO27, FAM209B, LY75-CD302, RGS8, C6orf89, SLCO1B1, HR, MAP3K21, DPAGT1, PPP2CA, GPR25, POLR2K, DEFB136, MEIKIN, SLC25A3, OR5T2, SCN1A, LRIF1, RIMBP3C,
ALPK3, CD244, AIFM2, OR3A1, NUCKS1, AGPAT5, FTL, PCSK1, ABCB6, IRF7, SAR1B, SEC24A, OR5K4, PRR33, CCDC15, EIF4E1B, NXF1, SOX8, PCDHB4, ORM2, GLT6D1, TIRAP, N4BP3, CPSF3, SYCP2L,
RNF17, HNRNPC, ANG, PVR, TNFRSF1A, EXTL1, CHPF, TMEM198, BANP, PPP1R21, LDHD, PKN2, POU3F4, LGALS12, RASL10A, ITIH3, CXCL3, MAGED1, CTLA4, IFNL2, DNAJA4, AZIN2, SERPINA2, TPRA1, ANXA3,
CDK2AP2, SPATA17, BEX2, CEP72, PSORS1C2, CDK2AP1, ARTN, CD59, MRPL37, SLC17A3, HES7, SMG1, CPLX4, GMPPA, PTDSS2, MBD4, KCNV1, CDO1, BTBD16, FRMD8, IL1RN, KIFC1, SOX30, KNCN, GPR50,
LY6L, OR7G1, CRISP3, TAC4, PPY, DNAH7, ALPP, MEGF6, FOXL2, OR51B6, OR7A17, PRR12, TLK2, PTTG1, MRGPRD, HAVCR2, MTERF1, GREP1, CCDC188, OR2AK2, EPG5, FOXS1, OR2H1, PGLS, CASR,
GRIA1, AMPD2, IGSF9, PLA2G5, LHFPL6, PEX11G, PNMA8C, SELENOW, PRPS1L1, HHIPL1, CD2AP, FKBP11, NANP, NINL, GPR141, UCHL3, UGT1A6, NUDT14, DYNLT4, PRDM14, HSPA12B, FOXH1, SH2D1B, ASB6, FOXQ1,
OPN4, DENND2D, PLP2, STS, TXNL1, SMIM22, CA5A, TEN1, HSPE1, CCL23, SAP18, FMR1NB, ACADS, HADH, OR51V1, APBA2, PPP1R14D, CNTF, HSD17B8, MYO7A, OR10X1, RTP3, CDC34, DAAM1, AJUBA,
ISOC2, SMIM9, KCTD21, CYP21A2, NUDT12, PPOX, SPSB2, ROCK2, NHEJ1, FIBP, PLXND1, MRPL30, SHF, TSLIG3A, TFCP2L1, ENO3, FBXO39, TP53TG5, OR2C1, CCDC42, LIN52, ACOT7, SLC67A2, PABIR2, GPR143,
COPRS, KDELR2, CCDC148, TCF7L2, AQP12B, SEMA6A, LHFPL3, ALDH1B1, NDST3, GNRHR, CYFIP2, PNMA8B, CDX1, RHBG, HGD, AFG1L, IFIT1B, ISX, TMEM238, RAMAC, DTD1, FGD2, TRAPPC10, GRK3, MAP10,
FBXL5, MYBPC3, RNF183, FAHD2A, BPIFA1, PDCL2, LGALS4, ZDHHC6, HEYL, SEMA4B, MSN, PADI3, RAB7A, DPPA4, UHRF1, PRR23B, TPX2, TCN2, PCCA, VTA1, WWP2, SCT, ADAM11, KIDINS220, MASP2,
VIL1, TRIM21, AGA-DT, SLC48A1, MAP2K5, TRIM66, SULT1B1, HOXB3, DENND6B, ACOT6, NDUFAF3, INS, PXMP2, POLE, NPTN, AGPAT1, POLR1D, IL7R, WFDC5, MUSK, CEBPZOS, EIF3L, MTERF2, TEX19, CARD14,
FAM170B, IPO13, ATP6V0A1, LCN6, EDEM3, UCN, TFDP2, FAM228A, CNGA2, PHAX, GLIPR1L2, CD1D, CTDSPL2, POM121L2, KCNJ4, OR5AS1, SLC2A8, KRT33A, UBE4A, SRR, PNPLA8, RTL9, LPAR5, ALAD, NAA15,
GGT6, RNF7, WNT3, ERRFI1, USH1G, SHISA2, DNASE2, CAND1, GAS6, JAK3, CT45A10, ACVR2B, CLCN6, ZNF438, AP5Z1, E2F2, ACRV1, HMGCL, SDR39U1, ZFP69, TXNDC12, UNG, RAET1E, ACE, HTRA3,
EMP1, MCOLN3, PCDHA3, IGFBP4, VSTM4, SLC38A3, MRPL23, NHP2, XRCC5, RBFOX3, PRLHR, YES1, OIT3, HUS1, NPHP4, FZD10, DDX6, GALNT11, FAM222B, OLIG1, RNF44, UGT1A7, SNRPA, SEC14L5, P2RY10,
SOS1, KRT6C, CACNA2D2, KLHL10, NT5C3B, KIF20B, TLDC2, TESC, TIMM50, TNFRSF13C, HSPA8, UQCC5, KISS1, GCSH, P2RX7, CALCB, RAPSN, RCN1, PLA2G4E, SPATA31F1, ADPRH, PRR35, ARHGAP19, ATP5PF, DKK4,
RPL22, TM2D1, CEACAM21, OR52B6, GPX6, SRRT, ZNF641, SURF4, STKLD1, CENPI, MAPK8IP3, CYB561, MAPK4, ACOT9, CLEC4M, NPPC, CEP112, E4F1, WDR54, SELENBP1, CLPS, RUVBL2, SEC14L3, ADAMTS16, LSP1,
RNF8, DNAH5, LRRC69, MRPS18B, PPP1R10, OR5A2, GSDMA, ATXN7, RECQL, PANK2, PMIS2, TSPAN32, WFIKKN1, DNAJC22, PROC, CNOT9, ZNF414, PMPCB, TBL1X, EIF4E3, BRDT, VPS35L, TMEM53, ARMH1, AEBP1,
PAQR7, CACHD1, MFSD12, KRTAP11-1, SP8, OR4C46, PPIL6, GAPDHS, SSTR5, SLC7A6OS, PRMT7, DHX29, PALM, ODF1, SLIT3, PIM3, PPP1R27, SOFU1, AGO1, INPP5D, ZCCHC8, BCL7A, NUDCD2, MNMIP1, FGF23,
BTG2, TSR1, DTX3, EEA1, MEX3D, SBDS, BIK, MAGEB2, MDM4, LNPK, TBC1D17, AKT1S1, KRT7, PM20D1, GDE1, ING4, CKS1B, SCAMP4, KNTC1, ERCC6, ART5, C1D, DEFB124, PAX8, TSEN2,
CSE1L, LRRC4, SNRPA1, LIPF, FAM193A, DAPK3, HAUS7, BLCAP, PCNX4, PRKRIP1, POFUT3, DDX27, TNNC1, SLC3A1, ADGRG3, SCAMP5, PLD6, KYNU, SEC14L2, RPL10L, MRPL41, CYP1A2, EVI5L, CASC3, LRRC38,
SMARCA1, MPRIP, COX7A2, ITGA6, SLC10A5, OR10Q1, FPGT-TNNI3K, MS4A10, JPT2, SRRM3, GIPR, GADL1, ARHGEF5, BLVRA, MORC1, PSRC1, ZDHHC3, EXOSC7, FAM221B, ABHD16B, OTOS, PSMD9, XKR8, CMC4, RPL4,
NEU2, TMCC1, KXD1, MYOD1, MTA1, KRTAP4-12, CYP24A1, ATL3, DRC10, GATB, OXCT2, MLLT6, NSUN6, LRAT, ATAD2B, CDH26, PDIA3, KCTD20, ANKRD37, HOXB5, SLC41A1, MBOAT2, LSR, DPF2, GRK1,
LOC107985101, ZNF260, ADGRG6, C1S, RSPO4, GDPGP1, CIB1, TRABD, PHKA2, TSSK4, ATP2C1, FAM76A, FSD1, FBXO30, CEMIP2, DCTN3, MOV10, FRRS1, STAMBPL1, UFM1, TIMP3, ECE1, AHCY, POSTN, TRIP6,
H2BW1, IP6K1, JPH2, GAL3ST3, ATP6V1E2, LTV1, CTSD, THAP3, STK4, FOSL1, MRPS35, IL24, BTBD6, GOLT1A, IL36G, RPS6KB2, OSCP1, DESI2, YWHAB, MSANTD4, TTLL2, MAPK1IP1L, PPP2R2D, BTBD18, SIAH1,
LAMC3, OR52B4, EIF4G3, KANK4, CHPF2, SLPI, LRRC8C-DT, FKBP5, KLK6, ALOX15, COL6A1, COPS2, FMR1, ASPN, GRAMD4, KIRREL3, MSTO1, ZXDC, ZYG11B, BARD1, ZNF558, MBD3L1, DUSP28, KIF24, OCEL1,
CNTLN, HSD17B1, DDX56, METTL13, RUNX3, HCK, OR1B1, EFNA4, ACKR1, HAVCR1, CEP350, SLC45A3, KLHL13, ZBTB41, CHIA, HEXIM1, MUCL3, S100B, PDE12, SEMA6D, TMT1A, IQCC, ASPM, CIROZ, GPCPD1,
HSD17B11, KCNE2, KDELR1, ACAP2, FSCN2, LIPN, SPACA7, PKMYT1, PAX4, ERCC5, SLC22A3, HLA-DMB, IL33R, STK16, GLB1L, CYP4V2, B3GNT3, AGBL2, CELF5, DUS3L, RIMKLB, ARHGAP15, HACL2, RASGRP1, SOWAHD,
SLC39A13, GRK2, SUPV3L1, LRRC55, CHKA, VNN1, CCDC78, PYROXD1, SLC4A10, RBM42, HSPB8, SLURP1, RBM15, NNT, SLC16A4, CDAN1, CABCOCO1, SYTL4, TRIM22, FMN1, MNDA, AP1G1, C5AR1, FAM237B, PSEN1,
SPINK13, RFWD3, LCK, MFAP1, HTRA4, LDLRAD3, DLC1, LIMK1, RUNDC3A, GPR85, TMEM268, BPIFC, UBE2E1, PLEKHN1, TMEM178B, CCDC97, TMEM208, SPOCK3, MKRN1, TM2D3, FXR1, GPR162, SNX4, MMGT1, SLC16A12,
MAPK8IP1, ZMPSTE24, UPP1, PNPLA2, DTNBP1, SLC60A2, RCAN1, NECAB3, SFTPB, ACOX2, BNC1, ANKDD1A, CWC27, FNDC4, SPDEF, TUBGCP5, ZNF721, LRRC3C, MYORG, SCAP, CYSTM1, RCC1L, ETV2, TBX4, TNXB,
PRKCSH, ZNF12, TMEM219, PNPO, PCK2, CORO1B, ZNF740, KCNAB1, PATL1, DGUOK, MED26, NPDC1, NXPH2, IZUMO1R, SERPINB3, VEZT, FGD6, CHRM1, SAMD4A, USO1, ATG10, LIN9, ANKRD2, ATP6V1D, DNAL4,
ARHGAP5, LRRC27, ZYG11A, SHOX2, TCAF2, KIFAP3, DPP7, MIB2, TAS2R13, ETFBKMT, BEX4, SLC25A16, SLC47A1, AMBN, PTPRCAP, MAP7, ATG9B, ALKBH7, THOC5, VRK1, HSPB6, TCTN1, BHMT, RDH11, OTUD5,
SERPING1, PANX1, UBQLN3, CEP295NL, MFN2, KLC4, F5, YPEL4, SPPL2A, ZNF688, CHST10, PLPP7, BTNL2, KCNH6, CLPP, PRSS37, TMEM86A, ZNF579, NMUR2, PGPEP1L, TRAPPC6B, ZBTB48, ACAA1, STAT5A, MYH13,
TFPI, NOL8, CD37, SH2B2, BIRC7, EIF2AK1, SHCBP1L, EPS8L2, KL, CCND3, SFT2D1, NME8, ABHD12, MPP3, ALX3, TRPV3, HKDC1, SAPCD2, GDF2, OR4C45, NFKBIL1, CCDC93, RXFP4, MPEG1, TMEM176B,
SUPT16H, NPR2, RPL32, LRRC25, TNFRSF11A, MARS2, FAM174C, KIR2DL4, LENG8, ADAD1, UNC119, CAPSL, ACADM, PDPK1, RPGRIP1, RBP1, WDR81, RPLP1, TRPT1, NUDT22, HLF, OR1A2, SLC30A6, TRIM16, INPP5J,
CIB4, AIM2, HESX1, GSTM2, ZNFX1, TOP1MT, NUDT19, GPSM1, CLEC4C, RAB43, CREB3L1, GLYCTK, NDUFB8, OR56B1, SOX6, ATOH1, BRMS1L, CLEC4A, MAD2L1BP, ACSM1, L1TD1, CCDC74A, SASS6, COL9A2, LELP1,
CPLANE2, TRIM55, HCFC1R1, WDR73, ZNF512, COL6A3, FFAR1, FZD2, ARSK, SKIC3, ZBTB8A, RHOXF1, CCDC182, PIGM, INF2, PHGDH, CMTM5, TMEM139, LOC102724560, RNASE12, SLC25A17, TRIM54, GPR6, LRRC2, JPH4,
REPS2, TRPC3, ZNF561, BZW1, CDIP1, MBD6, TM4SF20, MSL3B, NMRK2, BRD3, H6PD, NAA40, RNF182, HSPA4L, CLCF1, SAMM50, C1QTNF3, PLEKHB2, DDR1, FBXO40, RASSF6, ZNF277, DOCK4, CHRNE, ABHD14B,
GPSM3, RABL6, CES4A, FRG2C, CFB, ARHGAP26, ZAN, ZSCAN22, P2RY4, JAM2, EDN2, APOC3, SEC24C, SH2D2A, IGSF23, ZNF385A, ACOX1, SNX17, EIF2B4, SLC39A5, KAT2B, TRIM47, CYBRD1, ZNF512B, TOMM40,
TKTL2, RHOF, TMEM225, ADH7, CGNL1, CREB1, UBAC2, IDUA, ADGRA2, TNFRSF4, RAB42, PSMB11, GDA, ESRRG, LYPD8, GRHPR, TMEM39A, UPK3B, SYNGAP1, CEL, LIN37, DHPS, NAPSA, BSDC1, HAS3,
RASSF9, CYP4F2, RICTOR, ILDR1, SACK1H, ZEB1, APOC4, PPRC1, LDB2, LOC102724652, NINJ1, EHMT1, AVIL, NLRP6, GGA2, RFC5, OR6C1, H2AP, EVA1C, AMPD3, ZDHHC9, PWP1, ALDH7A1, SLC25A45, AWAT1,
EBF4, ZFR, ASGR1, HELB, UBQLNL, RSBN1L, ETFA, UGT3A2, LYSMD4, RAMP2, TPCN2, MRPS30, DNAI2, DPP9, CARTPT, CYP8B1, MVP, CXCR4, GLI1, B4GALT5, OR12D3, SPON2, SIRAL2, SYS1, RAB3GAP1,
MECP2, FPGS, NDUFA6, GPR55, BMPER, ERGIC3, IL13RA1, GDF7, TLR6, TEX30, GUCA1ANB-GUCA1A, KSR1, PNOC, CYTH3, F12, AEN, RPL34, NCOA4, MYLK4, SSTR4, TYMS, RBM41, ARL16, HGS, RPL35A,
DRC9, RTL8C, TPST1, LPAR1, ACTR2, MCM10, CBX7, TIMM9, ADM, GLRX3, NME6, SLC28A2, DDI2, NDRG3, VTCN1, ACR, CDKN1C, CHST4, SP140, CRYGN, TUBGCP6, STIP1, HAUS1, ATP5F1A, KCNA4,
RNF167, R3HDM4, NUCB1, EIF5A2, CFAP141, DEPDC7, BAIAP3, NHLRC1, NOSTRIN, HYAL2, CLDN7, PCIF1, NDUFS8, DAPK2, OR10G2, OR56B2, COX5B, MUL1, CFAP157, NWD1, GTF2H2C, RAB25, NDUFS6, MRPL36, LRRTM3,
ZNF469, TRIM42, DNAJA2, FABP9, KCND1, SPG21, IDH3B, ARL2, ACTL6B, CDH24, PSMD11, APOL6, RAB29, SNX32, QSOX1, BCLAF1, CHDH, SLC22A12, ADA, PAX6, MDN1, ACOT13, TMEM217, MICALL2, PRDM1,
RASSF4, SYCE2, ADGRF5, OR5V1, MRPL11, TTF2, ANK1, TMPRSS13, CAPN3, STX18, CATSPER4, TIPE2, SLC27A1, ZFP3, SRSF4, TNRC6A, ATP2C2, LIF, SLC22A17, SAXO3, GET4, COMMD3, LZIC, NMNAT1, LDHB,
ATP1A2, NTRK1, SLC30A4, TPD52L2, PABPC1L2B, DUSP18, PRKAG1, FAM167A, FCGRT, RASSF3, LYST, AVPI1, DEF8, CA9, GTPBP3, RAB9A, CLK3, DDTL, CABLES2, DCLRE1A, NHLRC2, ABLIM1, UTP15, ANKRA2, PERP,
PHF14, RNF208, SMIM45, ALDH3B2, UNC13D, USP35, FABP12, SYT15, AQP4, NDUFB11, COIL, TEKTIP1, ACCS, RPUSD1, OPN5, SAA4, OPTC, DMAC1, GPR137C, CPNE4, NDUFB10, CCDC134, S100G, SECTM1, CMTM2,
PDCD11, ATP5MK, TMEM252, MYDGF, PLA2G3, SLC25A10, SHC1, PATE3, GLOD5, CABP2, PRSS41, VPS16, SENP1, CST8, NR2E1, MOSPD3, MADCAM1, NFKBID, XPNPEP1, PGAP1, GPR161, KISS1R, LRCH1, WSCD1, HPDL,
ZNF239, GOLT1B, NR1I3, SMIM35, TMEM134, DDX11, EP400, TBL2, CANX, CLEC2L, SPMIP10, CIROP, TLR4, RNF225, AP5S1, PUM1, SGCD, ANKRD42-DT, CBFA2T2, THAP1, PLA2G1B, CDC42EP2, DNAJB4, CPNE1, BMF,
MYLK2, SLC66A3, XTBD1, MRAS, DPYD, KCNF1, SLC37A1, SERPINB5, LDAF1, HEXA, SFSWAP, STARD8, WFDC11, NME3, TGFBR1, DHX57, PRKCA, SYT7, CEACAM20, PRNP, PCMTD1, PRLR, LDLRAD4, MIF4GD, BPNT2,
C1QTNF6, MTHFD2L, SLC23A1, SHISAL2A, TUBA1C, NPC2, DOCK5, HMBS, PLIN3, CARNS1, NYNRIN, KDF1, GFAP, MYCL, QPRT, FARSA, TAF1B, RBPMS2, MATCAP2, MATN4, TGFBR2, SYNDIG1L, F7, TEX36, SPMAP1,
TMEM145, RORA, DLST, STMND1, GRM1, FIGNL2, AHCYL2, LETM1, CNOT8, CFAP95, RTL6, E2F7, KCNJ16, SLC37A4, TNFRSF12A, ZNF444, ZNF18, CAMTA1, LARP1, PPP2R5D, WNT10B, RMC1, SBK1, DHCR24, NFATC4,
NCBP3, SDC3, CTAGE9, NUP133, MYO18B, SYTL3, TAS2R4, SIRT2, CTNND1, AQP7, LKAAEAR1, OR51T1, PDGFRA, MRPL16, CEBPB, HSPA1L, CCDC38, SGMS2, FBXO34, MKLN1, PRMT1, RAB39A, TNFAIP8L2-SCNM1, LYSMD1, PHOX2A,
CHRNA2, RIBC2, SMC1B, EPN3, TFEC, PLG, HERC2, RCVRN, RAP1GAP2, NXPH3, SEZ6L2, SF3B6, CKAP2L, ZNF462, CETN1, SOWAHB, ZBTB11, TFPI2, GNG11, GEMIN7, MYO1E, KIF3C, CTSG, TREML4, GTF3C1,
KATNIP, SFTA2, EFCC1, ZNF106, OGA, CLEC3A, TSEN34, PPP1R3B, DPYS, OR5D3, ADAMTS13, PPP1R12B, ODAD2, ATP6V1F, PRCP, DDIAS, CRH, TAOK3, SPATA7, ADAT2, ADAD2, RHBDL1, ARHGAP44, MAP3K2, SPRED3,
CD300LF, ARMC5, NACAD, NAALAD2, PLB1, BCKDK, XBP1, SCG2, KLF1, HPCAL1, PRPF18, ZPBP2, SRP9, PSMG4, HELZ, MEF2C, SLC4A5, YIPF6, PIP5KL1, KCNA1, FGF6, CDCA2, GPX3, SNAP25, NOXA1,
SKP1, SERPINA9, DNAJC12, DPP3, TBXA2R, SRI, SLC45A1, DNAJC18, ITIH5, TMEM120B, ARHGAP36, RAD17, ECHS1, JMJD1C, RSL1D1, TMEM102, PPP4R3C, GNA12, SPHK2, MIOX, NHLH1, SNIP1, SUOX, COL6A5, KAZALD1,
TP53I13, NRIP2, RORC, CIB3, TEX38, PGAP6, GEN1, GLTPD2, BAX, NDEL1, TAF6L, RPL18A, MCM3AP, FBF1, TGIF2, MS4A3, COPA, FITM2, SCNN1B, PEX10, SYCE3, ATP11B, HRK, CHCHD6, MTX2,
MMP28, CASP6, HDAC3, RELL2, AGPAT4, OR8K5, PRR5, SHTN1, FAM43A, HIBADH, PCSK5, RRAD, APOA1, DEPP1, CCDC62, USP49, GSPT1, CFAP298, KRTAP7-1, PRDX3, DPEP2NB, RSPH4A, ARID5A, DPM1, MOCS3,
BORCS5, TMEM8B, HS3ST4, TMEM74B, SLC35G2, ARHGAP1, TSTD1, EEF1A2, EFCAB13, SCUBE2, TKTL1, PSD3, IMMP1L, FCRLA, AP3M1, NDUFAF1, ABRACL, SAFB, SAFB2, MAD1L1, TBC1D22A, SCARB1, PCDHGA4, ERC2, CATIP,
HMMR, BPIFB4, TMEM185B, STK38, CYB5R2, CTSB, PRODH2, FIGN, CLEC12B, SIPA1L2, MUC5AC, OR9I1, KCNQ3, TRIM23, PHACTR3, EPAS1, SLC2A6, SLC4A9, SMARCD1, RSRP1, FAM135A, DDX28, RNF148, KRABD3, CBY3,
AZIN1, TRIM46, SERPINA7, BCAP29, USP47, NEMF, ZNF7, LRMDA, PHF8, LRRC58, STYK1, MRPS10, TPRG1, CLCN2, POLR2H, TRPV5, UBE2S, PCCB, PCSK4, BTBD3, IFNGR2, CLEC4F, PLK2, TBC1D23, CRB2,
MILR1, THNSL1, ENKUR, SMOX, HAAO, TSSK1B, SCLY, LRRC56, AGAP2, AP2S1, PAQR3, ICAM2, LMTK2, RAB26, RBBP7, POMGNT1, TDG, DIRAS2, GRIN2D, RAI14, SLC9A2, RGS6, CATSPER2, RPS9, OR4F6,
KHDC1L, PROM2, ANKRD65, KLHL6, OR6C76, DEFB4B, NIBAN1, RALYL, ATP2A1, OLFML2A, HELZ2, PPEF1, SPMIP2, WFDC9, COMMD6, ZNF382, ZNF784, TMX4, APOC1, PPM1N, DNMT1, PRDX4, OR5M11, AP4M1, PGP,
PABPC3, ETF1, CLCNKA, SH3YL1, NDRG4, CFAP36, CEP120, SMIM30, NIN, SCFD2, CLEC18C, RPLP2, ITCH, SLC39A2, CSRP1, OR8D2, SLC7A8, DBX1, ZC3H10, GUCA1B, CHMP7, MPZL2, GPNMB, LAYN, UBE2E2,
PDZD7, LRIT1, CHRNA5, TRAFD1, ZUP1, NCK2, COX7B2, NPY1R, PER3, AASDHPPT, HIPK4, LHX4, CEP41, SLK, NAIF1, CCDC146, PPIB, AQP11, RRP9, NDUFA5, ASB15, SAMD15, GPR31, OR51D1, FAIM,
TUBAL3, PRPF38B, ZFAT, CADPS2, BIN1, IGFN1, CYP19A1, SUCLG1, FN3KRP, CLPB, STMN3, DNTT, CDH23, RNF19A, RNF125, SEC23A, FLII, CDC37, KPNA1, NSG2, PARVB, NVL, C1QL3, GBP4, CD180,
ARL8A, CAPN9, OTC, PNPT1, L3MBTL4, SHISA4, EIF3G, GRB7, ADCK5, TRMT11, FFAR4, ANKDD1B, SPAST, SHARPIN, MAF1, METTL16, NXPH4, SLC35B2, FILIP1L, ARHGEF7, NUP155, ZNF77, ITSN1, TTC39A, KCTD8,
GPR180, AGTR2, ASCC3, CFHR1, TESMIN, SOX14, GNA11, HSF4, DHCR7, NCAM2, COL8A1, RNF222, NTN5, OR4F17, EIF1AX, KRT84, CROCC, C1GALT1C1, SYNJ1, USP24, PKP3, SPATA31H1, TMBIM1, CNTN4, PDZD8,
SH2D7, FFAR2, SLC26A5, FCHSD1, RPS23, OMD, RAB1B, POU6F1, SLC5A11, OSBPL1A, STING1, BSN, YRDC, FGG, P3R3URF, PTPRK, THRB, MTX3, MC2R, DUOX2, DUOXA2, CDH19, DNAJC21, SLC6A3, BPI,
IL10RA, RSRC2, GALNT6, CES3, EXOG, PCDHGA9, DHDDS, SPOCD1, HS1BP3, RB1, CHRNB4, NT5C, EGFL6, LIFR, TACR2, PI4K2A, GOLGA4, ESRP2, LENG1, FAM240B, XPR1, NCCRP1, NUDCD1, ENY2, CYP4B1,
PCDHA9, TSLP, OR4B1, EME1, TBC1D2B, MYOZ1, H3Y2, CPSF4L, DUSP15, COX4I2, SCPPPQ1, ARL10, SLC25A13, ENTPD8, MAP7D1, WDR74, RPL23A, EFNB1, ARHGEF38, JARID2, PKHD1, CXCR2, RPL27A, GALR3, PCID2,
CUL4A, ZNF280C, SSPN, BCO2, TMEM273, CCDC28B, PRDM13, CNTNAP4, DNAAF6, ETV6, RGL3, SPATA2, BAG3, RNF114, SLC35A3, PATZ1, C1QL4, RAD54B, MTPN, ABCG1, ZFP1, GCFC2, CST3, RAB27A, KMT5A,
SESN1, CEP57L1, NPL, NPS, CYB5R3, NLRC5, CCDC82, PSD2, LCTL, HPS6, RBM25, CDCA7L, SENP7, PRR18, PGLYRP1, CPTP, INTS11, MAP4K5, MALL, ERGIC1, ZFP36, TMA16, NCKAP1L, ARHGDIA, SCTR,
SRP72, AMOTL2, REG1A, NKPD1, RPTN, ACTRT2, ARPC2, OR51E1, EFCAB6, ANKRD33B, KIF19, ARRDC4, RETN, SYCP1, EXOSC2, CTXN2, DEDD, TMEM170A, STYX, MXI1, ASPG, PIKFYVE, FNDC1, TMOD4, SLC36A3,
TBC1D15, TRIP10, GLB1L3, NUF2, PRPSAP2, HPX, RNF43, TLR3, AHCYL1, LSMEM1, SLC5A7, CH25H, DLX4, SPA17, RWDD3, SLC12A6, DOHH, ACTL7B, DNAH12, SQSTM1, MGAT4B, RASEF, KRT82, RPF2, EHMT2,
CD93, MTCH2, MAP3K6, THSD7A, GAST, GTF3C2, SRGAP1, RASGEF1C, CEACAM16, ASIC3, TECR, CD8A, ATP13A2, WNK2, TMEM141, RFC4, TREX2, GSDME, PAGR1, CDC6, VIPR2, CNBD2, SCAND1, CNN3, PIP4P2,
OXA1L, DUSP12, MAT2A, TTC27, SCAF4, ANKRD40CL, MGAT5B, SPRYD7, DDX49, COPE, KCNG3, NUTM1, ST8SIA1, EID3, IDI2, OR2AT4, NODAL, FGFR1, KIAA1958, TSPAN4, MAP6D1, DMRT3, INHBE, GTPBP2, CNTRL

Link: https://ncbi.nlm.nih.gov/gene/20181
